clathrin-sculpted vesicle
Homo sapiens, Gene Ontology annotations

A clathrin-sculpted lipid bilayer membrane-enclosed vesicle after clathrin release.

Identifier: GO:0060198
Synonyms: clathrin sculpted vesicle
Parent terms: is a clathrin-coated vesicle
Child terms with annotated genes: clathrin-sculpted glutamate transport vesicle (4); clathrin-sculpted acetylcholine transport vesicle (3); clathrin-sculpted gamma-aminobutyric acid transport vesicle (8); clathrin-sculpted monoamine transport vesicle (4)
Aspect: cellular component
Evidence codes: IEA electronic annotation

Genes annotated directly (2):
- PI4K2A (phosphatidylinositol 4-kinase type 2 alpha): is active in, IEA
- SLC30A3 (solute carrier family 30 member 3): is active in, IEA

Further genes annotated to more specific terms (11):
DNAJC5, GAD1, GAD2, HSPA8, RAB3A, SLC17A7, SLC18A2, SLC18A3, SLC32A1, SYT1, VAMP2
